Organism: Homo sapiens
Source: Harmonizome dataset Biocarta Pathways
Set type: pathway
Association: protein-pathway associations from curated pathways
Measurement: association by literature curation

Genes (27):
SMARCA4 SNW1 SMARCE1 COPS2 TSC2 VDR SUPT16H TOP2B HDAC1 BAZ1B CARM1 MED1 PRMT1 NCOA1 ARID1A KAT2B CREBBP NCOA2 SMARCD1 EP300 NCOA3 RXRA SMARCC2 NCOR1 CHAF1A
ACTL6A SMARCC1

Set: control of gene expression by vitamin d receptor
Link: http://cgap.nci.nih.gov/Pathways/BioCarta/h_vdrPathway
